Organism: Drosophila melanogaster
Source: FlyEnrichr library GO Biological Process GeneRIF Predicted zscore
Set type: genes predicted for the term from their co-expression with genes already linked to it

Genes (18):
ADD1, stwl, Sfmbt, mbt, nito, polybromo, mod(mdg4), dup, SuUR, pzg, hang, ago, CoRest, Nup153, Chro, Hmr, Prp40, Top2

Gene list: negative regulation of DNA binding (GO:0043392)
